Transcription factor: MYPOP (Myb related transcription factor, partner of profilin)
Species: Homo sapiens
Database: ChEA3 tissue library, innate immunity
Content: genes co-expressed with the factor in samples of this tissue

Co-expressed genes (300):
TBC1D10B, PRR14, PPP1R35, PPP1R12C, SCAF1, CRTC2, LRCH4, MAP3K11, IRF2BP1, SPI1, ZNF865, ZMIZ2, GPSM3, ARHGDIA, WAS, DCAF15, BICRA, GLI4, RANBP3, MED25, TMEM259, WBP2, MED15, EML3, CTDP1,
NAA60, EFHD2, HDAC10, TSC22D4, INO80E, GMIP, NACC1, ZNF580, OTUD5, TFE3, GSK3A, ARAF, TAF10, SH3BP1, SAP25, GRINA, JMJD8, TNFRSF1A, FMNL1, PCNX3, TMUB1, GNA15, MMP24OS, TJAP1, FTH1,
LMF2, SIRT6, WASH7P, SF3A2, GPR137, TNK2, STXBP2, ATP6V0C, ATG4D, RAB1B, UBE2M, WASHC1, REXO1, MAP2K7, DUS1L, TOM1, ZBTB45, FBRS, R3HDM4, GNB2, CAMTA2, SLC4A2, SART1, MLLT6, FIZ1,
UBALD1, ATP13A1, CPTP, RAB11B, MBOAT7, PPP1R18, MAP2K2, ZNF787, PNKD, CLCN7, ANAPC2, LRP10, CTD-2369P2.12, CSNK1G2, PDE4A, PNPLA2, PRR13, PRCC, DTX2, SIPA1, ZNF598, AKT1S1, MEPCE, GAK, C6orf136,
PLEKHO1, RAB4B, ZNF444, TOR4A, WASH2P, PPP4C, CLASRP, KXD1, COASY, FOXP4, RPUSD1, BAX, UNC13D, NPRL3, ZC3H3, ZBTB7B, IKBKG, SLC43A2, D2HGDH, UBALD2, CAPNS1, SLC66A2, HSF1, EHBP1L1, EME2,
VPS37C, RHOG, CSNK2B, STAC3, ANKRD13D, LEMD2, NDOR1, FBXL19, DGKZ, SMG9, ABCD1, RAB43, FBXL6, USB1, URM1, NFKBIE, ATF5, SNAPC4, SCAMP4, RP11-2C24.9, ZNF513, KLHL17, HDAC7, ATOSB, GPANK1,
CTDNEP1, DRAP1, MROH6, APOBR, TMEM214, CHKB, C11orf68, DYNLRB1, UBE2Q1, RNF167, PDLIM7, SYMPK, PEDS1, POLL, KIAA2013, CYBA, SDF4, TRAPPC14, RNASEK, PILRA, NFKBIB, XAB2, SUPT6H, GYPC, SLC39A13,
RP11-274B21.3, OSCAR, ZNF628, DHX34, PGAP6, SELENOO, ANPEP, WASH6P, RAD23A, PLD2, CYB5R3, GGA1, RALY, UNC93B1, YIPF2, SHARPIN, FO538757.1, EMC10, ZSWIM4, ORAI1, TAOK2, SETD1B, ADRM1, DGAT1, MAP7D1,
GAS2L1, RFNG, SEMA4A, SIRPA, ATP5MF, DNAJB12, TMEM115, SNF8, SZRD1, PRKCD, NFIC, ACTR1A, ACP2, CHKB-CPT1B, RELB, LTBR, ZNF784, MBD3, TESK1, PLCB3, RBM42, NKIRAS2, PPP6R2, FBRSL1, MAP1S,
SCYL1, HGS, OGFR, ZBTB7A, TRPM2, C1orf122, AP5Z1, MRPL2, TRAPPC1, HOMEZ, RING1, TGFB1, CCM2, ZNF668, SESN2, CC2D1A, RNF31, RTEL1-TNFRSF6B, PHF1, DTX2P1, TEPSIN, NELFB, LGALS9, RAB35, TMEM86B,
CLK2, RP11-291L22.9, NPLOC4, SNRPA, ZNF384, LAMB3, TYMP, SRF, ARL8A, FAM193B, CCDC61, CC2D1B, INO80B-WBP1, ARHGEF2, PRKD2, FBXW5, RPL28, NAPA, DESI1, SETD6, PHF23, PHRF1, MBD6, TAF1C, RASAL3,
NR1H2, UBA52, ZACN, GRK6, FBXO46, FCHSD1, TRIR, GRK2, SYVN1, CCDC124, RP11-274B21.4, CDK9, VASP, MRPL4, AIFM2, VAV1, SH2B2, MROH1, CH507-9B2.9, USP20, CHPF2, RRP36, CAPN15, E2F4, BST2
